Signature: StemCell_Nilsson07_3153genes
Species: Homo sapiens
Database: GeneSigDB
Description: Table S3. Genes ranked by differential expression in 5q- CD34+CD38?Thy-1+ stem cells  compared to normal CD34+CD38?Thy-1+ stem cells
Tissue: Stem Cell
Study organism: Human
Platform: Custom cDNA Array
Source paper: PMID 17616640, TableS31

Genes (3048):
A1BG, A4GALT, A4GNT, AACS, ABCA5, ABCA7, ABCB10, ABCB7, ABCC1, ABCC3, ABCD3, ABCD4, ABCE1, ABHD10, ABHD8, ABI3BP, ABRAXAS1, ABT1, ABTB3, AC007182.1, AC008073.5, AC012621.2, AC013461.1, AC023024.1, AC103559.1,
ACAA2, ACADS, ACADSB, ACAP2, ACAT2, ACBD3, ACBD5, ACBD6, ACCS, ACHE, ACKR2, ACLY, ACOT13, ACOT7, ACOT8, ACOX2, ACOX3, ACP1, ACSL3, ACSL5, ACSM3, ACSS1, ACTA2, ACTG1, ACTG2,
ACTR8, ACTRT1, ACYP1, ACYP2, AD000671.1, ADA, ADAM10, ADAM12, ADAMTS1, ADAMTSL2, ADCY6, ADCY7, ADD3, ADI1, ADIPOR2, ADK, ADM, ADNP, ADRA1A, ADRB3, ADSS1, AEBP1, AFG1L, AGAP4, AGPAT1,
AGPAT3, AHCTF1, AHCY, AHNAK2, AHSA2P, AIMP1, AIRIM, AK3, AKAP1, AKAP19, AKAP7, AKAP8, AKAP8L, AKIP1, AKNAD1, AKR1A1, AKR1B1, AKR7A2, AL096870.1, AL109749.1, AL359075.1, ALCAM, ALDH2, ALDOA, ALG1,
ALG14, ALG2, ALG8, ALKBH4, ALOX12B, ALPK1, ALYREF, AMD1, AMDHD1, AMER2, AMFR, AMH, AMN, AMOT, AMOTL2, AMPD1, AMPH, ANAPC16, ANK3, ANKH, ANKIB1, ANKMY2, ANKRA2, ANKRD28, ANKRD46,
ANKRD50, ANKRD54, ANKRD9, ANO10, ANP32E, ANTKMT, ANXA1, ANXA11, ANXA3, ANXA7, AOAH, AP1AR, AP1G1, AP1S1, AP3M1, AP3M2, AP3S1, AP4B1, AP5M1, APBA2, APBB3, APC2, APEX1, APLN, APOC1,
APOC4, APOE, APOL1, APOL3, APOLD1, APPBP2, APRT, AREG, ARF4, ARF5, ARFGEF1, ARGLU1, ARHGAP1, ARHGAP39, ARHGAP9, ARHGDIB, ARHGEF10, ARHGEF18, ARHGEF6, ARHGEF7, ARID5B, ARL13B, ARL4A, ARL6IP1, ARL6IP4,
ARL6IP5, ARMCX1, ARMCX3, ARPC1A, ARPC2, ARPC5, ARPC5L, ARSB, ARTN, ARV1, AS3MT, ASAH1, ASAP2, ASB1, ASB16, ASB16-AS1, ASB7, ASB9, ASCC1, ASF1A, ASGR1, ASNS, ASNSD1, ASPM, ASRGL1,
ASXL2, ASXL3, ATAD1, ATF3, ATF7IP2, ATG14, ATG2A, ATG4C, ATIC, ATL1, ATP13A2, ATP13A3, ATP1B1, ATP1B3, ATP23, ATP5F1C, ATP5F1D, ATP5F1E, ATP5MC3, ATP5ME, ATP5MG, ATP5PF, ATP5PO, ATP6AP2, ATP6V0C,
ATP6V0E1, ATP6V1A, ATP6V1D, ATP6V1G1, ATP8B1, ATXN10, AUNIP, AURKB, AVEN, AXIN1, AZIN1, B2M, B3GNT2, B3GNT5, B4GALT1, B4GALT5, BABAM2, BACE1, BACH1, BAG3, BARX1, BATF, BAZ2B, BBC3, BBS4,
BBX, BCAM, BCAR1, BCAS4, BCAT2, BCKDHA, BCKDK, BCL3, BCL6, BCOR, BCS1L, BEAN1, BEGAIN, BEND6, BEST3, BET1L, BEX1, BEX2, BIN1, BIRC2, BIRC3, BIRC5, BIVM, BLCAP, BLM,
BLOC1S2, BLTP1, BLVRA, BMERB1, BMI1, BMP6, BNIP2, BNIP3L, BORCS6, BRCC3, BRD2, BRD3, BRD9, BRI3, BSPRY, BST2, BTAF1, BTBD3, BTBD7, BTF3L4, BTG3, BUD31, BZW1, C11orf68, C12orf43,
C12orf57, C12orf75, C18ORF21, C19orf25, C1orf216, C1orf35, C1orf52, C1orf54, C1orf56, C1QBP, C1QL1, C20orf141, C21orf91, C2CD2, C2orf69, C4orf46, C5orf24, C6orf47, C6orf62, C8orf44, C8orf76, C9orf43, C9orf72, C9orf78, CA2,
CA5B, CA8, CACNG7, CACNG8, CACYBP, CAD, CALCOCO2, CALD1, CALHM2, CALM1, CALM2, CAMLG, CAMTA2, CAND1, CAPN2, CAPNS1, CAPZA2, CARD6, CARD8, CARM1, CARS2, CASD1, CASP6, CASTOR3P, CBFB,
CBX3, CCDC106, CCDC112, CCDC126, CCDC127, CCDC174, CCDC181, CCDC28A, CCDC47, CCDC59, CCDC77, CCDC82, CCDC85B, CCDC93, CCL2, CCL8, CCM2, CCND3, CCNE2, CCNL1, CCNO, CCR10, CCR9, CCS, CCT7,
CCT8, CD109, CD164, CD226, CD300LG, CD320, CD34, CD38, CD3G, CD44, CD46, CD47, CD48, CD5L, CD69, CD83, CD86, CD99, CDAN1, CDC123, CDC16, CDC23, CDC25B, CDC26, CDC34,
CDC42EP3, CDC42EP5, CDC42SE1, CDC42SE2, CDC45, CDC50A, CDC50B, CDC6, CDCA7, CDCA7L, CDCA8, CDCP1, CDH17, CDH2, CDHR5, CDIN1, CDK1, CDK17, CDK19, CDK2AP1, CDK5RAP3, CDK6, CDK7, CDKN1A, CDKN1B,
CDR2, CDR2L, CDS2, CDT1, CDV3, CDY1, CDYL, CEBPA, CEBPB, CEBPD, CELA1, CELF5, CELSR2, CENPC, CENPF, CENPK, CENPM, CENPO, CENPQ, CENPU, CEP112, CEP170, CEP170B, CEP192, CEP44,
CEP70, CEP76, CEP89, CEPT1, CERK, CERS2, CERS4, CETN2, CETP, CFAP45, CFAP97, CFD, CFDP1, CFHR2, CFL1, CFL2, CGGBP1, CHAF1B, CHAMP1, CHCHD2, CHCHD4, CHCHD7, CHEK2, CHFR, CHMP2B,
CHMP7, CHORDC1, CHRNE, CHST12, CHST2, CHST7, CHSY1, CIAO2A, CIB1, CIBAR1, CILP, CIRSR, CITED2, CKAP4, CKB, CKLF, CKS2, CLASRP, CLCC1, CLDN12, CLDN15, CLDN3, CLDN5, CLDND2, CLEC11A,
CLEC16A, CLEC2B, CLIC1, CLINT1, CLK1, CLK2, CLNS1A, CLPTM1, CLPX, CLTCL1, CMPK2, CMSS1, CMTM3, CMTM4, CMTM6, CNIH1, CNIH3, CNN3, CNOT1, CNOT4, CNOT6, CNPY2, CNTRL, COBLL1, COCH,
COG8, COIL, COL18A1, COL4A1, COL4A5, COL4A6, COL5A1, COL5A2, COL5A3, COMMD3, COMT, COMTD1, COPA, COPRS, COPS2, COPS3, COPS4, COPS5, COQ10B, COQ3, COQ9, CORO1A, CORO1C, COX10, COX11,
COX14, COX4I1, COX5A, COX5B, COX6A1, COX7A2L, COX7C, COXFA4, CPEB3, CPM, CPNE3, CPNE7, CPOX, CPVL, CR392039.1, CRABP1, CRAT, CREB1, CREB3L4, CREB5, CREBBP, CREBL2, CREBRF, CREM, CRIPT,
CRLF1, CRLF3, CRNKL1, CROCC, CRYL1, CSGALNACT1, CSNK1A1, CSNK1E, CSNK1G2, CSRNP2, CSTPP1, CTBP1, CTBP2, CTBS, CTDSPL, CTHRC1, CTNNA1, CTNNAL1, CTPS1, CTR9, CTSB, CTSD, CTSF, CTTNBP2, CUEDC2,
CUL2, CUL4A, CUL4B, CUL5, CUL7, CUTA, CUTC, CWC27, CXCL16, CXXC5, CYB5A, CYB5B, CYB5D2, CYBB, CYBRD1, CYFIP1, CYP1B1, CYP27B1, CYP2E1, CYP4F12, CYRIB, CYSLTR1, CYTIP, CYTL1, CYYR1,
DAAM1, DAB1, DAB2, DACT1, DAP3, DAPK3, DARS1, DAZAP1, DAZAP2, DBF4, DBF4B, DBP, DBT, DCAF13, DCAF5, DCP2, DCTN3, DCTN4, DCUN1D1, DDB2, DDHD2, DDR1, DDT, DDX1, DDX11,
DDX17, DDX20, DDX21, DDX27, DDX3Y, DDX49, DDX5, DDX51, DECR1, DEDD, DEDD2, DEF8, DENND1C, DENND2D, DENND4A, DENR, DEPDC1, DGCR6L, DGKH, DHCR24, DHFR, DHRS7, DHRSX, DHX30, DHX37,
DHX40, DHX9, DIAPH3, DIPK2A, DIRC1, DISC1, DLD, DLEU1, DLGAP3, DLK1, DMRTC2, DNA2, DNAAF11, DNAAF4, DNAAF9, DNAJA3, DNAJA4, DNAJB11, DNAJB12, DNAJB9, DNAJC10, DNAJC13, DNAJC16, DNAJC19, DNAJC25-GNG10,
DNAJC8, DNAJC9, DNASE1L2, DNASE2, DNER, DNM3, DNMBP, DNMT3A, DNPH1, DNTTIP2, DOC2A, DOC2B, DOCK4, DOLK, DPEP2, DPEP3, DPH2, DPH3, DPH5, DPM3, DPP3, DPP8, DPPA4, DPYD, DPYSL3,
DR1, DRAM1, DRC8, DRD4, DRG1, DSCC1, DSG2, DST, DSTN, DSTYK, DTL, DTX4, DUSP1, DUSP11, DUSP12, DUSP18, DUSP2, DUSP3, DUSP6, DYNC1I2, DYNC1LI1, DYNLL1, DYNLRB1, DYNLRB2, DYNLT1,
DYNLT2B, DYRK1A, DYRK1B, DYRK2, DYRK3, DZANK1, E2F2, E2F7, EAPP, EBAG9, EBPL, ECD, ECEL1, ECHS1, EDEM1, EDF1, EDIL3, EED, EEF1AKMT2, EEF1AKMT3, EEF1E1, EEIG1, EFCAB12, EFEMP2, EFHC1,
EFL1, EFNA1, EFTUD2, EGR1, EGR3, EHD1, EHHADH, EID1, EIF1AX, EIF1AY, EIF1B, EIF2A, EIF2AK2, EIF2B2, EIF2B4, EIF2D, EIF3A, EIF3C, EIF3D, EIF3E, EIF3I, EIF3K, EIF3L, EIF4A2, EIF4G3,
EIF4H, EIF5, ELAVL3, ELFN2, ELMO1, ELMO3, ELMOD2, ELOB, ELOC, ELOF1, ELOVL5, ELP2, EMC3, EMC4, EMC6, EMC7, EMP1, EN1, ENGASE, ENO3, ENTPD6, ENTR1, ENY2, EP300, EPC2,
EPDR1, EPHB4, EPHB6, EPM2A, EPRS1, ERBB2, ERCC6L, ERF, ERGIC1, ERGIC3, ERMARD, ERMP1, ESAM, ESD, ESF1, ESYT1, ETF1, ETFA, ETFB, ETFRF1, ETS2, ETV5, EVA1C, EVC, EVL,
EXOC2, EXOC3-AS1, EXTL3, EZH1, EZR, F10, F12, F8, F8A1, FABP3, FABP5, FADS1, FADS2, FADS3, FAHD1, FAM110B, FAM117B, FAM120A, FAM120AOS, FAM131A, FAM135A, FAM13B, FAM153A, FAM156A, FAM174C,
FAM199X, FAM209A, FAM20B, FAM217B, FAM241A, FAM241B, FAM24B, FAM30A, FAM3A, FAM50B, FAM89A, FAM8A1, FAM90A1, FANCB, FANCI, FARSA, FASTKD3, FBN1, FBP1, FBXL19, FBXL3, FBXL5, FBXO34, FBXO8, FBXW11,
FBXW2, FBXW9, FCHO1, FCHSD2, FDFT1, FDPS, FDX1, FDX2, FEM1B, FERMT1, FERMT2, FERRY3, FEZF2, FGF13, FGF8, FGF9, FGFR1OP2, FGFRL1, FHIP2A, FHIP2B, FHL2, FIBCD1, FKBP10, FKBP14, FKBP15,
FKBP1B, FKBP2, FKBP3, FKBP9P1, FLCN, FLII, FLNA, FLNB, FLNC, FLVCR1, FNBP4, FNDC11, FNTA, FOS, FOXA1, FOXA3, FOXD1, FOXH1, FOXJ2, FOXO1, FRA10AC1, FRAT1, FRMD4B, FRS3, FSTL1,
FTH1, FTL, FTO, FUCA1, FUT4, FXR1, FYB1, FYCO1, FYRD1, FZD2, G3BP2, G6PD, GABARAPL2, GADD45B, GAK, GALNT1, GALNT12, GALNT13, GALNT15, GALNT2, GALNT5, GALNT7, GARS1, GAS2, GASK1B,
GATAD1, GBP1, GBP2, GBP5, GCC2, GCH1, GCNA, GCNT2, GCSH, GDE1, GDPD3, GEMIN4, GEN1, GET1, GFI1, GFPT1, GFPT2, GFUS, GGA3, GGACT, GGH, GGNBP2, GGT1, GHR, GIMAP2,
GIMAP6, GINM1, GKAP1, GLA, GLB1L2, GLCE, GLIPR1, GLO1, GLOD4, GLRX5, GLS, GLUL, GMPR2, GMPS, GNA11, GNAI3, GNB1, GNB4, GNG13, GNL3, GNPTG, GNS, GOLGA8A, GOLM2, GOLT1B,
GOPC, GORAB, GP1BB, GP2, GPANK1, GPAT3, GPBP1L1, GPCPD1, GPN2, GPN3, GPR108, GPR143, GPR160, GPR18, GPR87, GPRASP2, GPRC5B, GPSM1, GPSM2, GPX1, GPX7, GRAMD1A, GRAMD1B, GRAMD2B, GRB2,
GRHPR, GRIA3, GRIK2, GRK6, GRM4, GRWD1, GSDMB, GSKIP, GSTA2, GSTM1, GSTM3, GSTO1, GSTP1, GTF2A1, GTF2B, GTF2F2, GTF3A, GTF3C5, GTPBP10, GTPBP4, GTPBP6, GUF1, GULP1, GUSB, GYPA,
GYPC, GZF1, H1-2, H2AC25, H2AC6, H2AJ, H2AX, H2AZ1, H2AZ2, H2BC14, H2BC21, H3-3B, HABP4, HACD1, HACD3, HACE1, HACL1, HACL2, HAS2, HAT1, HAUS4, HAUS6, HBD, HBEGF, HCCS,
HCFC1, HCK, HCLS1, HCN2, HCST, HDAC1, HDAC2, HDAC3, HDAC4, HDDC2, HDHD5, HEATR6, HEBP2, HECA, HECTD1, HEMGN, HENMT1, HERC1, HERC4, HERC5, HES1, HEXD, HEXIM1, HEXIM2, HIBCH,
HIF1A, HIGD1A, HIKESHI, HILPDA, HIPK1, HIRA, HIVEP2, HLA-C, HLA-DOB, HLA-DPA1, HLA-DPB1, HLA-DRA, HLA-E, HLA-F, HLF, HMG20A, HMGB1, HMGB2, HMGCR, HMGCS1, HMGN5, HNF4A, HNMT, HNRNPA0, HNRNPA2B1,
HNRNPAB, HNRNPF, HNRNPH3, HNRNPK, HNRNPLL, HNRNPR, HOMER1, HOOK1, HOOK3, HOPX, HOXA9, HOXD4, HP, HPF1, HPRT1, HPS5, HPS6, HS3ST3A1, HS6ST1, HSD17B1, HSD17B11, HSD17B12, HSF1, HSF2, HSF4,
HSFY1, HSH2D, HSP90AA1, HSP90B1, HSPA1A, HSPA4L, HSPA5, HSPH1, HTATSF1, HTRA3, HVCN1, HYAL3, IARS2, ICA1, ICA1L, ICAM2, ICE1, ICMT, ID1, ID3, IDH1, IDH3B, IER3IP1, IER5, IFFO2,
IFI27L2, IFI6, IFIT1, IFITM1, IFNAR2, IFT122, IFT25, IFT52, IFT56, IFT80, IFT88, IFTAP, IGBP1, IGF1R, IGF2BP1, IGFALS, IGFBP1, IGFBP2, IGSF9, IL10RB, IL12RB2, IL16, IL17D, IMMT, IMPA1,
IMPDH2, INCENP, ING1, ING2, INPP5E, INPP5F, INSIG1, INSIG2, INTS10, INTS15, INTS6, INTS8, INTS9, IP6K2, IPCEF1, IPO8, IQCH, IRAK1, IREB2, IRF2BP1, IRF2BPL, IRF5, IRF7, IRS2, ISG15,
ISOC1, ITGA7, ITGB1BP1, ITGB2, ITGB3BP, ITGB6, ITGB7, ITM2B, ITM2C, ITPK1, ITPR1, ITPR2, IVNS1ABP, JAG1, JAM3, JCAD, JDP2, JHY, JMJD1C, JMJD6, JMJD7-PLA2G4B, JMY, JPT1, KANSL3, KAT5,
KATNAL2, KATNIP, KB-1995A5.13, KBTBD6, KBTBD8, KCMF1, KCNJ10, KCNJ14, KCNK17, KCTD10, KCTD3, KCTD5, KDELR2, KDELR3, KDM2B, KDM4A, KDM5B, KDM7A, KGD4, KHK, KIAA1217, KIAA1586, KIAA2013, KICS2, KIDINS220,
KIF11, KIF15, KIF23, KIF2C, KIFAP3, KIFC1, KIFC2, KIFC3, KIN, KIRREL3, KLC2, KLF10, KLF11, KLF13, KLF2, KLF8, KLHDC2, KLHDC7B, KLHL12, KLHL15, KLHL20, KLHL25, KLHL36, KLHL42, KLK3,
KLKB1, KMT5B, KPNA1, KPNA2, KPNB1, KRCC1, KRT13, KRT14, KRT15, KRT19, KRT82, KRTAP4-11, KRTAP4-4, KRTAP5-2, KTI12, L3HYPDH, LACTB, LACTB2, LAMC1, LAMP1, LAMP2, LANCL1, LAP3, LAPTM4A, LARGE1,
LARP4B, LARP7, LAS1L, LBH, LCAT, LCMT1, LDAF1, LDHC, LDOC1, LEMD3, LEO1, LGALS3BP, LHB, LHFPL2, LHPP, LIG1, LILRA2, LIMA1, LIMS2, LIN7B, LINC02870, LIPA, LIPE, LMAN1, LMAN2L,
LMCD1, LMF2, LMNA, LMNB1, LMO4, LMTK3, LONRF1, LPAR1, LPAR5, LPAR6, LPIN1, LPXN, LRCH1, LRP1, LRP3, LRP8, LRPPRC, LRRC1, LRRC27, LRRC36, LRRC39, LRRC42, LRRC49, LRRC56, LRRC59,
LRRC8A, LRRN1, LRSAM1, LSM1, LSM11, LSM12, LTA4H, LTBP4, LTN1, LTV1, LUC7L, LUC7L2, LUZP1, LXN, LYL1, LYN, LYPLA1, LYPLAL1, LYRM7, LYSET, LYST, M6PR, MACO1, MACROH2A2, MAD1L1,
MAD2L2, MAGEB18, MAGED2, MAGEH1, MAGEL2, MAL, MALL, MALT1, MAMDC2, MAML1, MAML3, MAN1B1, MAOA, MAP1LC3A, MAP1LC3B, MAP1S, MAP2K4, MAP2K5, MAP3K12, MAP3K7, MAP4K3, MAP7D1, MAPK6, MAPK8IP2, MAPKAPK3,
MAPRE1, MARCHF5, MARCKS, MARCKSL1, MARK3, MARVELD2, MAS1, MAST1, MAST3, MAST4, MATR3, MAU2, MB21D2, MBD4, MBIP, MBOAT2, MCCC2, MCF2, MCFD2, MCM3AP, MCM5, MCM6, MCM8, MCMBP, MCRIP1,
MCUB, MDH1, MED1, MED10, MED17, MED25, MED4, MED8, MED9, MEF2A, MEF2B, MEF2C, MEG3, MEGF10, MEPCE, MEST, METAP1, METAP2, METRN, METTL13, METTL14, METTL15, METTL17, METTL21A, METTL3,
METTL8, MFAP4, MFN1, MFN2, MFSD12, MFSD2A, MFSD8, MGAT2, MGMT, MGST2, MICA, MICAL2, MIEF1, MIGA2, MIMS1, MIMS2, MINAR1, MIOS, MIS18A, MITD1, MKI67, MKKS, MKNK1, MLLT1, MLLT10,
MLLT3, MMACHC, MMADHC, MMD, MMGT1, MMP1, MMP23B, MMUT, MNS1, MOB1B, MOB4, MON1B, MORF4L1, MORF4L2, MOV10, MPC1, MPHOSPH10, MPHOSPH6, MPHOSPH8, MPHOSPH9, MPL, MPLKIP, MPO, MPP3, MPPE1,
MPST, MPZL2, MRC2, MRE11, MRFAP1, MRFAP1L1, MRGBP, MRI1, MRM1, MRNIP, MRPL1, MRPL11, MRPL13, MRPL15, MRPL18, MRPL20, MRPL32, MRPL39, MRPL41, MRPL42, MRPL51, MRPL53, MRPL9, MRPS14, MRPS16,
MRPS18B, MRPS24, MRPS30, MRPS35, MRRF, MSI2, MSL2, MST1, MT1E, MTA1, MTARC1, MTARC2, MTCH2, MTCL2, MTDH, MTERF2, MTERF3, MTF1, MTFMT, MTFR1L, MTHFD1L, MTHFR, MTIF2, MTMR10, MTMR6,
MTO1, MTPAP, MTPN, MTRR, MTSS2, MUCL1, MXD3, MYADM, MYADML, MYBBP1A, MYBL2, MYC, MYCBP, MYCBP2, MYCT1, MYH10, MYH11, MYL12A, MYL12B, MYLIP, MYOG, MYOM2, MYOZ3, MYSM1, MZF1,
MZT2B, NAA16, NAA20, NAA25, NAA30, NAA35, NAA38, NAA50, NAAA, NACC2, NADK2, NAE1, NAGK, NAGPA, NAMPT, NAP1L1, NAPG, NARF, NASP, NAV3, NAXE, NBL1, NBPF14, NBR1, NCAPG2,
NCBP2, NCBP3, NCKAP1, NCOA4, NCOA7, NDN, NDST3, NDUFA1, NDUFA12, NDUFA6, NDUFAB1, NDUFB1, NDUFB10, NDUFB5, NDUFB8, NDUFB9, NDUFC1, NDUFS1, NDUFS3, NDUFS4, NDUFS5, NDUFS6, NECAB2, NECAP1, NEIL2,
NEK1, NEK3, NEK6, NELFA, NELFE, NEMF, NEMP1, NENF, NET1, NFE2, NFE2L3, NFIB, NFIL3, NFKBIA, NFKBIE, NGF, NGLY1, NHERF1, NHP2, NHSL3, NIBAN1, NINJ1, NIPA2, NIPSNAP3A, NIT1,
NKAP, NKIRAS1, NKRF, NLGN3, NMB, NME2, NME7, NMU, NOA1, NOD1, NOL10, NOL3, NOL7, NOL8, NOP10, NOP53, NOP58, NOP9, NOS1AP, NOS2, NOTCH2, NPC1, NPC2, NPDC1, NPIPA1,
NR1D1, NR1D2, NR4A2, NRBF2, NRBP2, NREP, NRG4, NRIP1, NSA2, NSDHL, NSF, NSMF, NSRP1, NSUN4, NSUN5, NT5C2, NT5C3A, NT5DC1, NT5DC2, NUB1, NUBP2, NUCKS1, NUCLEOLIN, NUDCD1, NUDCD2,
NUDT1, NUDT12, NUDT2, NUDT21, NUDT5, NUDT8, NUFIP2, NUP107, NUP214, NUP35, NUP42, NUP85, NUS1, NUSAP1, OAF, OARD1, OAT, OAZ1, OCIAD1, ODC1, OGFOD2, OIP5, OLIG1, OPA3, OPCML,
OPLAH, ORAI3, ORC3, ORMDL1, OSBPL10, OSBPL11, OSBPL1A, OSBPL5, OSER1, OSTF1, OSTM1, OTUD6B, OXT, P2RY1, P3H2, P3H3, P3H4, P4HB, PA2G4, PABPC3, PABPC4, PABPN1, PACSIN1, PADI4, PAG1,
PAIP1, PAIP2, PALM2AKAP2, PAM, PAN2, PANK1, PAQR4, PAQR8, PARD6A, PARG, PARP1, PARP10, PARP2, PARP4, PARP9, PARVB, PATZ1, PAXIP1, PBLD, PBX2, PBX3, PBX4, PCBP4, PCCB, PCDH1,
PCDH17, PCDHB12, PCDHB2, PCDHB5, PCED1B, PCF11, PCGF5, PCGF6, PCLAF, PCMT1, PCMTD1, PCNP, PCNX4, PCSK4, PCSK5, PCSK6, PCYOX1L, PCYT2, PDCD4, PDCD5, PDCL, PDE3A, PDE4A, PDE6D, PDGFRL,
PDHB, PDIA3, PDIK1L, PDLIM2, PDRG1, PDXDC1, PDZD4, PDZD8, PDZRN3, PEBP1, PECR, PELI1, PELO, PER2, PER3, PEX19, PEX2, PEX3, PEX7, PFDN1, PFDN4, PFKL, PFN2, PGBD1, PGC,
PGF, PGK1, PGLYRP2, PGM1, PGM5, PGRMC1, PGS1, PHACTR1, PHAF1, PHETA1, PHF1, PHF13, PHF2, PHGDH, PHIP, PHKA2, PHKB, PHKG2, PHOX2A, PHRF1, PHTF2, PI4KB, PIBF1, PICK1, PIDD1,
PIGA, PIGF, PIGL, PIGN, PIGO, PIGQ, PIK3AP1, PIK3C2B, PIK3R1, PIKFYVE, PILRB, PIN1, PINK1, PIP5K1C, PITPNM1, PITX3, PJA2, PKD1, PKIG, PKMYT1, PLA2G6, PLAA, PLAGL2, PLAU, PLCB4,
PLCG2, PLCXD1, PLEC, PLEKHA2, PLEKHA6, PLEKHF1, PLEKHO2, PLPP5, PLRG1, PLS1, PLS3, PLSCR1, PLXDC2, PMAIP1, PMPCA, PMPCB, PNISR, PNMA1, PNMA3, PNMA6A, PNO1, PNPLA2, PNPLA7, PNPLA8, PNPO,
PNRC2, POLD2, POLD4, POLDIP2, POLDIP3, POLE2, POLE4, POLR1G, POLR2C, POLR2D, POLR2E, POLR2F, POLR2I, POMGNT2, PON3, POP4, POP7, PPA1, PPAN, PPDPF, PPID, PPIG, PPIL3, PPIL4, PPIP5K2,
PPM1B, PPM1H, PPM1J, PPM1K, PPP1CC, PPP1R15B, PPP1R16A, PPP1R2, PPP1R26, PPP1R35, PPP1R3C, PPP2CA, PPP2CB, PPP2R1B, PPP2R2A, PPP2R5B, PPP2R5E, PPP5C, PPT1, PRADC1, PRAF2, PRB4, PRDM11, PRDM2, PRDX1,
PRDX4, PRDX6, PRELID2, PREPL, PREX1, PRICKLE3, PRIM1, PRKACB, PRKAR2B, PRKCZ, PRKD2, PRKG1, PRMT2, PRNP, PROM1, PROS1, PROSER2, PRPF38A, PRPF38B, PRPF6, PRPSAP1, PRR11, PRR14, PRR5L, PRRC2B,
PRX, PSMA1, PSMA2, PSMA3, PSMA5, PSMA7, PSMB3, PSMB5, PSMB6, PSMB7, PSMC3IP, PSMD10, PSMD12, PSMD4, PSMD7, PSMD8, PSMD9, PSME1, PSMG1, PSMG2, PSPC1, PTBP1, PTBP2, PTCHD1, PTER,
PTGES2, PTGFR, PTGS2, PTH2, PTHLH, PTK2, PTMA, PTP4A1, PTP4A2, PTPN2, PTPN22, PTPN3, PTPRF, PTPRU, PTTG1IP, PTTG2, PUM1, PURA, PUSL1, PVRIG, PWP1, PXDN, PYCARD, PYCR3, PYM1,
QKI, QPCTL, QRICH1, QSOX2, QTMAN, QTRT2, R3HCC1L, R3HDM1, R3HDM2, RAB10, RAB11FIP2, RAB1B, RAB20, RAB21, RAB24, RAB27B, RAB28, RAB31, RAB33A, RAB34, RAB3IL1, RAB40A, RAB4A, RAB4B, RABEP2,
RABGAP1, RABGGTB, RABL2A, RABL3, RAD21, RAE1, RALA, RAMAC, RAMP1, RAN, RANBP2, RAP1B, RAP1GAP2, RAP2C, RARS1, RASA1, RASAL3, RASEF, RASGEF1B, RASGRP1, RASSF5, RASSF8, RASSF9, RB1, RBBP6,
RBBP7, RBBP9, RBCK1, RBFOX1, RBM12, RBM15B, RBM17, RBM18, RBM22, RBM25, RBM26, RBM27, RBM3, RBM33, RBM39, RBM45, RBM47, RBM5, RBMS2, RBP4, RBSN, RBX1, RC3H2, RCBTB1, RCC1L,
RCHY1, RCN2, RCOR1, RDH13, REC8, RECQL, RECQL5, RELB, RELL1, RER1, RETREG3, RFLNB, RFXANK, RGCC, RGL1, RGS1, RGS19, RGS2, RGS5, RHBDD3, RHBDF1, RHEB, RHOD, RHOG, RHOT1,
RHOT2, RHPN1, RIF1, RILP, RIMKLB, RINT1, RIT1, RITA1, RLIG1, RMDN1, RNASEH1, RNF11, RNF111, RNF114, RNF126, RNF130, RNF144A, RNF144B, RNF146, RNF20, RNF207, RNF208, RNF39, RNF4, RNF6,
RNF7, RNFT1, RNPC3, ROCK1, ROGDI, RORA, RP4-604K5.1, RP5-862P8.2, RPA2, RPAP3, RPE, RPL14, RPL18, RPL19, RPL23, RPL24, RPL26, RPL27, RPL29, RPL30, RPL31, RPL34, RPL36AL, RPL37, RPL37A,
RPL38, RPL39, RPL7, RPN2, RPP38, RPRD1B, RPS14, RPS17, RPS18, RPS19, RPS2, RPS20, RPS21, RPS23, RPS24, RPS25, RPS27, RPS27A, RPS27L, RPS28, RPS29, RPS3, RPS3A, RPS5, RPS6,
RPS6KA1, RPS6KA2, RPS6KA5, RPS7, RPUSD2, RPUSD3, RRAGC, RRBP1, RRM2, RRM2B, RRP12, RRP15, RSRC2, RSRP1, RTF1, RTN4, RUFY1, RUFY2, RUNX3, RUSF1, RWDD4, RYK, RYR3, S100A10, S100A11,
S100A6, SAE1, SALL2, SAMD13, SAMD9, SAMSN1, SAP18, SAP30, SAP30L, SAR1A, SARAF, SARDH, SART1, SAT1, SAYSD1, SC5D, SCAMP1, SCAMP4, SCARF1, SCD, SCFD1, SCML2, SCO1, SCOC, SCP2,
SCRIB, SCYL1, SDAD1, SDF4, SDR39U1, SEC11C, SEC23IP, SEC24B, SEC61A1, SEC61B, SEC61G, SEC63, SELENOP, SEM1, SEMA3C, SEMA4C, SEMA4G, SENP6, SENP7, SEPHS1, SEPHS2, SEPTIN10, SEPTIN2, SEPTIN6, SEPTIN7,
SERAC1, SERF2, SERP1, SERPINA5, SERPINB1, SERPINH1, SERTAD1, SESN2, SET, SETBP1, SETD1A, SETD2, SETD6, SEZ6L2, SF3B1, SF3B5, SFMBT2, SFPQ, SFSWAP, SFT2D3, SFXN2, SFXN3, SGIP1, SGO2, SGSM2,
SH3BGR, SH3BGRL, SH3BGRL2, SH3BP4, SH3BP5, SH3D19, SH3GL1, SH3GLB1, SH3RF1, SHFL, SHLD2, SHPRH, SHQ1, SIAH1, SIL1, SIRT1, SIRT5, SIVA1, SIX6, SKA2, SLAIN2, SLBP, SLC12A2, SLC15A2, SLC15A3,
SLC16A9, SLC20A1, SLC24A5, SLC25A17, SLC25A23, SLC25A26, SLC25A3, SLC25A33, SLC25A4, SLC25A46, SLC25A51, SLC26A6, SLC27A2, SLC27A3, SLC29A3, SLC29A4, SLC2A6, SLC30A1, SLC30A2, SLC30A3, SLC30A7, SLC33A2, SLC35A3, SLC35E1, SLC35E2B,
SLC35E3, SLC37A3, SLC37A4, SLC38A1, SLC39A1, SLC39A3, SLC39A8, SLC40A1, SLC44A1, SLC45A3, SLC4A7, SLC52A2, SLC61A1, SLC6A14, SLC6A15, SLC7A6, SLC7A8, SLC7A9, SLC9A6, SLIRP, SLITRK1, SLTM, SLURP1, SLX1B, SMAD2,
SMAD6, SMARCA5, SMARCAL1, SMARCD3, SMC3, SMC4, SMC6, SMDT1, SMG1, SMG8, SMIM12, SMIM19, SMIM20, SMPD4, SMS, SNAI1, SNAP23, SNAPC4, SNCB, SNCG, SNF8, SNHG32, SNRNP200, SNRNP25, SNRNP27,
SNRNP40, SNRNP70, SNRPA, SNRPB2, SNRPD1, SNRPE, SNTA1, SNU13, SNX10, SNX11, SNX2, SNX3, SNX4, SOBP, SOCS2, SOCS3, SOCS4, SOCS5, SOD1, SON, SORL1, SOX15, SOX17, SOX18, SOX9,
SP100, SPACA9, SPART, SPATA13, SPATA2, SPC25, SPCS1, SPCS2, SPCS3, SPDYE1, SPECC1, SPG11, SPHAR, SPHK1, SPIN1, SPINK2, SPINT2, SPOCK1, SPRY1, SPRYD3, SPSB3, SPTBN1, SQOR, SRA1, SRD5A1,
SRD5A3, SREBF1, SRGAP3, SRGN, SRI, SRM, SRP14, SRP72, SRPK1, SRR, SRRM1, SRRT, SRSF9, SS18L1, SSB, SSBP1, SSBP4, SSPN, SSTR2, SSX2IP, SSX3, ST13, ST6GAL2, ST6GALNAC2, STAG2,
STAMBP, STARD3NL, STARD5, STAT1, STC2, STIM2, STK11, STK17B, STK32C, STMN1, STMN3, STOML1, STRA13, STRAP, STS, STT3B, STX7, STX8, STXBP3, STXBP5, SUB1, SUCLG2, SULF2, SUMO3, SUZ12,
SVOP, SYAP1, SYF2, SYNE2, SYNGR1, SYNJ1, SYNJ2, SYPL1, SYT3, TAB1, TAB2, TACC1, TADA1, TADA2B, TAF5, TAF6, TAF7, TAF9, TAF9B, TANC1, TANGO2, TAPT1, TARDBP, TASP1, TATDN1,
TAX1BP1, TBC1D19, TBC1D22A, TBC1D31, TBC1D3F, TBCA, TBCE, TBL1X, TBP, TBXA2R, TBXAS1, TC2N, TCAIM, TCEA1, TCEAL8, TCEAL9, TCERG1, TCF12, TCF3, TCHP, TCP1, TCTN3, TDP1, TDP2, TDRD7,
TEAD4, TEFM, TELO2, TEPSIN, TERF2, TERF2IP, TESK1, TEX2, TEX29, TEX55, TFB1M, TFB2M, TFF2, TFG, TFPI, TFRC, TGFB1, TGFBR1, TGIF2, THAP11, THAP12, THAP4, THBD, THBS2, THEM6,
THNSL2, THOC7, THRA, THUMPD1, THUMPD2, TIAL1, TICAM1, TIE1, TIGD5, TIMCC, TIMELESS, TIMM29, TIMM8A, TIMM8B, TIMM9, TIMMDC1, TIMP3, TIPARP, TIPE1, TIPRL, TJP1, TK1, TKT, TLE1, TLE3,
TLE5, TM2D2, TM2D3, TM6SF1, TM9SF2, TM9SF3, TMA7, TMBIM4, TMBIM6, TMC4, TMED5, TMED8, TMED9, TMEM101, TMEM106B, TMEM109, TMEM121, TMEM123, TMEM127, TMEM134, TMEM145, TMEM14B, TMEM14C, TMEM163, TMEM167A,
TMEM169, TMEM183A, TMEM209, TMEM219, TMEM254, TMEM259, TMEM267, TMEM50B, TMEM60, TMEM62, TMEM63B, TMEM64, TMEM68, TMEM70, TMEM86A, TMEM86B, TMEM87A, TMEM98, TMEM9B, TMOD2, TMOD3, TMT1A, TMX1, TMX2, TMX3,
TMX4, TNFAIP1, TNFAIP2, TNFAIP3, TNFAIP8, TNFRSF14, TNFRSF18, TNFRSF1A, TNNI2, TNP1, TNRC18, TNS1, TOM1, TOM1L1, TOMM20, TOMM34, TOP2B, TOPBP1, TOPORS, TOR1AIP1, TOR4A, TOX, TP53BP1, TP53BP2, TP53RK,
TP53TG3, TP73, TPBG, TPCN2, TPM2, TPP2, TPRG1L, TPRKB, TPST1, TPT1, TRA2B, TRADD, TRAF2, TRAM1, TRAPPC10, TRAPPC6B, TRIB3, TRIM11, TRIM16, TRIM17, TRIM2, TRIM24, TRIM27, TRIM35, TRIM40,
TRIM66, TRIM7, TRIM8, TRIP11, TRIQK, TRMT112, TRMT13, TRMT5, TRRAP, TSBP1, TSC22D1, TSFM, TSG101, TSHB, TSLIG3A, TSPAN10, TSPAN13, TSPAN14, TSPAN31, TSPAN6, TSPO, TSPOAP1, TSPYL1, TST, TSTD2,
TTBK1, TTC14, TTC39B, TTC39C, TTYH2, TUB, TUBB3, TUBB6, TUBG1, TUBG2, TUFT1, TUSC2, TUSC3, TUT7, TWF1, TXN, TXNDC12, TXNDC15, TXNDC9, TXNIP, TXNL1, TXNRD1, TXNRD2, TYRO3, UAP1,
UBA2, UBALD1, UBE2B, UBE2C, UBE2D3, UBE2D4, UBE2E1, UBE2E2, UBE2F, UBE2J1, UBE2L3, UBE2Q1, UBE2T, UBE2V2, UBE3A, UBE4A, UBIAD1, UBL3, UBL5, UBLCP1, UBQLN3, UBTD2, UBXN6, UCKL1, UCN,
UFL1, UGGT1, UGP2, UGT2B7, UHRF1, UMODL1, UMPS, UNC45A, UPRT, UQCC1, UQCR10, UQCRB, UQCRC2, UQCRFS1, URB1-DT, UROC1, UROS, USF2, USP1, USP11, USP12, USP14, USP16, USP22, USP25,
USP3, USP30, USP32, USP33, USP4, USP47, USP48, USP7, USP8, USP9Y, USPL1, UTP14A, UTP18, UTP25, UTP3, UXT, VAMP1, VAMP3, VAMP4, VAMP5, VAMP7, VAMP8, VAPA, VAT1L, VBP1,
VCPKMT, VEGFB, VEZF1, VIM, VIRMA, VMP1, VN1R1, VPS26B, VPS29, VPS33A, VPS41, VPS45, VPS4B, VPS8, VRK1, VTI1B, VWCE, WASF3, WASHC4, WASHC5, WASL, WBP1, WBP4, WDFY2, WDR12,
WDR13, WDR18, WDR41, WDR43, WDR82, WEE1, WHR1, WIPI2, WNT2, WNT3, WNT6, WNT7A, WRN, WSB1, WTAP, WWC1, WWOX, XBP1, XK, XKR8, XPA, XPC, XPO4, XRCC6, XRN2,
XTBD1, YBX1, YIPF2, YIPF4, YIPF5, YJU2, YJU2B, YPEL1, YPEL3, YPEL4, YPEL5, YWHAH, YWHAZ, YY1, ZBED11, ZBED3, ZBTB11, ZBTB17, ZBTB2, ZBTB20, ZBTB21, ZBTB34, ZBTB45, ZC2HC1A, ZC3H18,
ZC3H3, ZC3H7B, ZCCHC2, ZCCHC9, ZCRB1, ZDHHC12, ZDHHC14, ZDHHC6, ZEB1, ZFAND1, ZFAND2B, ZFAND5, ZFP3, ZFP36L1, ZFP42, ZFP64, ZFP91, ZFYVE1, ZFYVE21, ZFYVE28, ZKSCAN4, ZMAT2, ZMIZ1, ZMYM1, ZMYM2,
ZNF12, ZNF133, ZNF134, ZNF135, ZNF14, ZNF155, ZNF197, ZNF202, ZNF205, ZNF211, ZNF22, ZNF23, ZNF235, ZNF256, ZNF267, ZNF268, ZNF277, ZNF281, ZNF292, ZNF30, ZNF302, ZNF34, ZNF35, ZNF362, ZNF366,
ZNF37A, ZNF385B, ZNF408, ZNF443, ZNF469, ZNF473, ZNF513, ZNF521, ZNF529, ZNF532, ZNF544, ZNF559, ZNF565, ZNF573, ZNF593, ZNF594, ZNF595, ZNF606, ZNF607, ZNF616, ZNF618, ZNF622, ZNF627, ZNF649, ZNF668,
ZNF669, ZNF766, ZNF768, ZNF77, ZNF770, ZNF771, ZNF786, ZNF787, ZNF79, ZNF8, ZNF83, ZNF837, ZNF93, ZNG1A, ZNHIT2, ZNRF2, ZRANB1, ZRANB2, ZSCAN18, ZSCAN21, ZSWIM3, ZSWIM5, ZSWIM6
